Relations of Homo sapiens RGSL1 in MSigDB transcription factor motif sets, through Pathway Commons

RGSL1 has its expression controlled by YY1.